# inhibitory synapse assembly

Organism: Homo sapiens
Source: Harmonizome dataset GO Biological Process Annotations 2025
Set type: biological process
Association: gene-biological process associations from curated gene annotations
Measurement: association by literature curation

Genes (22):
- CBLN4 (cerebellin 4 precursor)
- CLSTN3 (calsyntenin 3)
- FGF13 (fibroblast growth factor 13)
- GABRA1 (gamma-aminobutyric acid type A receptor subunit alpha1)
- GABRA2 (gamma-aminobutyric acid type A receptor subunit alpha2)
- GABRA3 (gamma-aminobutyric acid type A receptor subunit alpha3)
- GABRA4 (gamma-aminobutyric acid type A receptor subunit alpha4)
- GABRA5 (gamma-aminobutyric acid type A receptor subunit alpha5)
- GABRA6 (gamma-aminobutyric acid type A receptor subunit alpha6)
- GABRB2 (gamma-aminobutyric acid type A receptor subunit beta2)
- GABRB3 (gamma-aminobutyric acid type A receptor subunit beta3)
- GABRE (gamma-aminobutyric acid type A receptor subunit epsilon)
- GABRG1 (gamma-aminobutyric acid type A receptor subunit gamma1)
- GABRG2 (gamma-aminobutyric acid type A receptor subunit gamma2)
- GABRG3 (gamma-aminobutyric acid type A receptor subunit gamma3)
- HAPLN4 (hyaluronan and proteoglycan link protein 4)
- LGI2 (leucine rich repeat LGI family member 2)
- NPAS4 (neuronal PAS domain protein 4)
- PLXNB1 (plexin B1)
- SRGAP2 (SLIT-ROBO Rho GTPase activating protein 2)
- SRGAP2C (SLIT-ROBO Rho GTPase activating protein 2C)
- WNT5A (Wnt family member 5A)

Link: http://amigo.geneontology.org/amigo/term/GO:1904862
